# endoplasmic reticulum tubular network maintenance

Organism: Danio rerio
Source: Gene Ontology annotations
Aspect: biological process
Evidence codes: ISS sequence or structural similarity

The organization process that preserves the endoplasmic reticulum (ER) tubular network in a stable functional or structural state. The ER tubular network is the ER part that comprises the membranes with high curvature in cross-section.

Genes annotated directly (2):
- lnpkb (lunapark, ER junction formation factor b): involved in, ISS
- lnpka (lunapark, ER junction formation factor a): involved in, ISS

Identifier: GO:0071788
Synonyms: ER tubular network maintenance
Parent terms: is a cellular component maintenance; is a endoplasmic reticulum tubular network organization
